Gene list: Progressive External Ophthalmoplegia
Species: Homo sapiens
Database: Harmonizome dataset DisGeNET Gene-Disease Associations
Link: https://www.disgenet.org/browser/0/1/0/C1850303
Set type: disease
Association: gene-disease associations curated from genetic association studies
Measurement: genetic association by data aggregation from genome-wide association and other genetic association studies

Genes (9):
DNA2 POLG RRM2B SPG7 TK2 DGUOK TOP3A TWNK RNASEH1
